Epidermolysis bullosa simplex due to BP230 deficiency
Homo sapiens, Orphanet rare diseases and associated genes

A rare, inherited, epidermolysis bullosa simplex characterized by mild, predominantly acral, trauma-induced skin fragility, resulting in blisters. Blisters mostly affect the feet, including the dorsal side.

Identifier: ORPHA:412181
Parent terms: is a Epidermolysis bullosa simplex without extracutaneous involvement

Associated genes (1):
- DST (dystonin): disease-causing germline mutation(s), PMID:22113475
